# ZUP1 (zinc finger containing ubiquitin peptidase 1)

Organism: Homo sapiens
Source: ChEA3, GTEx co-expression library
Content: the 300 genes whose expression follows the factor's most closely across GTEx samples

Co-expressed genes (299):
MASTL, ATAD5, NPAT, CAPZA1, BORA, NRAS, ZNF267, TEC, REL, RUMY1, RUMY2, GABPB1, SNRPA1, TIFA, RUMY4, PTBP3, PMAIP1, EDEM1, FAM91A1, PTPN22, RAD18, WDR76, STK4, ACTR3, ZNF430,
SUZ12, TMPPE, MIS18BP1, TOP1, ZCCHC7, NIPA2, LMNB1, SNORA62, PLEKHF2, ZNF654, MOB1A, VTI1A, TOPBP1, NFKBIE, ZBTB24, NFKB1, RFC2, ZNF800, ALG10, ZBTB33, VHL, DGUOK-AS1, ITGA4, NUP50, TAP1,
TDG, ZNF724, PRPF40A, CD48, PI4K2B, UBL7-DT, IPMK, GCSAM, LCORL, FBXO5, MALT1, TNFAIP8, ZNF26, AFTPH, RRM2, ZNG1C, RIPK2, EED, CASP3, FANCB, HAUS2, BRWD3, SNORA73B, RNF111, CXorf38,
TTF2, ALG10B, NUP153, SGO1, MED6, PGK1, CDC42, WDHD1, SNHG3, ARPC2, MRE11, SLX4IP, RPL22L1, HELB, ZBTB11, NUSAP1, BRCA2, TENT2, IRF5, DCLRE1C, ZNF217, PTPN2, PRIM1, NEIL3, LY75,
CENPA, ACTR2, P2RY10, CEPT1, TUT7, MTFR2, CCNF, TGS1, SPTY2D1, TNFSF9, ZBED4, PROSER1, ZNF878, POLE2, CENPK, CDT1, ATP7A, CENPM, RFC3, OTULIN, ACAP2, LPXN, SNRPB, SMNDC1, PALB2,
SEC24A, SERPINE3, LDHA, NIN, PPAN, BAZ1A, ZNF669, B3GNT2, RNF4, CDK2, ATP11B, ZNF277, CDCA4, NUP205, ARID3A, CD82, SLAMF7, YRDC, TNF, BTLA, MKI67, RAD51AP1, RNGTT, IL21R, QTRT2,
MAD2L1, DCP2, GTF2B, AURKB, ABT1, SPN, UBE2C, SINHCAF, BARD1, ATP6V0A2, NFE2L3, RIC1, PPAT, TMEM68, GINS4, LSM6, ZNF296, ZNF726, SLAMF1, CD70, UCK2, MCOLN2, WDFY1, XRN1, TMX1,
IKZF3, UTP15, IRAG2, CRLF3, TTC9C, GNAI3, CTDSPL2, ELF1, NDC1, IKZF2, ORC1, PATL1, ESCO2, EXO1, LINS1, CD58, ZGRF1, CNOT9, PRPF4, ZNF852, PRR11, HELLS, ZNF317, TCAF2, MCM2,
LRRC57, RAB3GAP2, CD80, TYW5, DENND4A, POP1, FAM111B, STAT1, BCL10, UGCG, SNORA64, HMGB2, CDK1, TCF19, BTK, CLEC17A, DR1, PAICS, DHX15, DKC1, RNF113A, PCLAF, C5orf34, SPC25, ABHD13,
NCOA3, E2F7, BATF, SKA1, POLQ, MCM10, SRP72, RBM15, SNORA81, ZNF224, MCM6, ANAPC1, IRF4, RAB8A, KIF14, BAX, NOP58, CHEK1, SNRNP40, ATAD2B, ZNF93, DUSP11, EML2-AS1, UBE2J1, SLC16A1-AS1,
STIL, PGAM1, ZNF670-ZNF695, CLEC2D, KIF11, WDR36, TMPO, FAS, SLC10A7, MACC1, PIF1, ADAM17, MYO1G, ZNF695, ERCC6L, EZH2, SCARNA9, RLF, BOLA2, SOCS4, SLC30A7, NT5C3A, PLCG2, OAS2, KIFC1,
CCT8, DDIAS, ZNF557, WAPL, VPS33B, DLEU2, TLR7, MITD1, LNPEP, CKS1B, MIR210, UBA6, AP1S3, ZNF468, TNFRSF13B, WDR55, AGPAT1, DEPDC1B, ALG6, MICB, DOCK2, HLA-DQA1, NOC3L, PGAM4
